Organism: Homo sapiens
Source: Enrichr library GTEx Tissues V8 2023
Set type: genes expressed above or below average in a tissue or tissue sample
Resource: https://gtexportal.org/home/

Up-regulated or higher (100):
- AMY1B (amylase alpha 1B)
- AMY2A (amylase alpha 2A)
- AMY2B (amylase alpha 2B)
- ANXA4 (annexin A4)
- AQP12A (aquaporin 12A)
- AQP12B (aquaporin 12B)
- ASCL5 (achaete-scute family bHLH transcription factor 5)
- BHLHA15 (basic helix-loop-helix family member a15)
- CATSPERB (catsper channel auxiliary subunit beta)
- CEL (carboxyl ester lipase)
- CELA2A (chymotrypsin like elastase 2A)
- CELA2B (chymotrypsin like elastase 2B)
- CELA3A (chymotrypsin like elastase 3A)
- CELA3B (chymotrypsin like elastase 3B)
- CFTR (CF transmembrane conductance regulator)
- CLDN10 (claudin 10)
- CLPS (colipase)
- CLPSL2 (colipase like 2)
- CPA1 (carboxypeptidase A1)
- CPA2 (carboxypeptidase A2)
- CPB1 (carboxypeptidase B1)
- CTRB1 (chymotrypsinogen B1)
- CTRB2 (chymotrypsinogen B2)
- CTRC (chymotrypsin C)
- CTRL (chymotrypsin like)
- CUZD1 (CUB and zona pellucida like domains 1)
- DCDC2 (doublecortin domain containing 2)
- EPB41L4B (erythrocyte membrane protein band 4.1 like 4B)
- ERICH5 (glutamate rich 5)
- ERO1B (endoplasmic reticulum oxidoreductase 1 beta)
- ERP27 (endoplasmic reticulum protein 27)
- FAM3B (FAM3 metabolism regulating signaling molecule B)
- FBXW12 (F-box and WD repeat domain containing 12)
- FKBP11 (FKBP prolyl isomerase 11)
- G6PC2 (glucose-6-phosphatase catalytic subunit 2)
- GATM (glycine amidinotransferase)
- GCG (glucagon)
- GLP1R (glucagon like peptide 1 receptor)
- GP2 (glycoprotein 2)
- GPR119 (G protein-coupled receptor 119)
- GSTA2 (glutathione S-transferase alpha 2)
- GUCA1C (guanylate cyclase activator 1C)
- IAPP (islet amyloid polypeptide)
- IL22RA1 (interleukin 22 receptor subunit alpha 1)
- INS (insulin)
- KCNK16 (potassium two pore domain channel subfamily K member 16)
- KIRREL2 (kirre like nephrin family adhesion molecule 2)
- KLK1 (kallikrein 1)
- LENG9 (leukocyte receptor cluster member 9)
- LHFPL5 (LHFPL tetraspan subfamily member 5)
- MNX1 (motor neuron and pancreas homeobox 1)
- NEURL3 (neuralized E3 ubiquitin protein ligase 3)
- NR5A2 (nuclear receptor subfamily 5 group A member 2)
- ONECUT1 (one cut homeobox 1)
- OR10G4 (olfactory receptor family 10 subfamily G member 4)
- P4HB (prolyl 4-hydroxylase subunit beta)
- PDCD4 (programmed cell death 4)
- PDIA2 (protein disulfide isomerase family A member 2)
- PDX1 (pancreatic and duodenal homeobox 1)
- PGCKA1 (PDCD10 and GCKIII kinases associated 1)
- PGGHG (protein-glucosylgalactosylhydroxylysine glucosidase)
- PKHD1 (PKHD1 ciliary IPT domain containing fibrocystin/polyductin)
- PLA2G1B (phospholipase A2 group IB)
- PNLIP (pancreatic lipase)
- PNLIPRP1 (pancreatic lipase related protein 1)
- PNLIPRP2 (pancreatic lipase related protein 2 (gene/pseudogene))
- PRDX4 (peroxiredoxin 4)
- PRSS1 (serine protease 1)
- PRSS2 (serine protease 2)
- PRSS3 (serine protease 3)
- PTF1A (pancreas associated transcription factor 1a)
- RBPJL (recombination signal binding protein for immunoglobulin kappa J region like)
- REG1A (regenerating family member 1 alpha)
- REG1B (regenerating family member 1 beta)
- REG3A (regenerating family member 3 alpha)
- REG3G (regenerating family member 3 gamma)
- RNF186 (ring finger protein 186)
- RRBP1 (ribosome binding protein 1)
- SCTR (secretin receptor)
- SEL1L (SEL1L adaptor subunit of SYVN1 ubiquitin ligase)
- SERPINA3 (serpin family A member 3)
- SERPINA4 (serpin family A member 4)
- SERPINI2 (serpin family I member 2)
- SLC16A12 (solute carrier family 16 member 12)
- SLC30A2 (solute carrier family 30 member 2)
- SLC30A8 (solute carrier family 30 member 8)
- SLC38A5 (solute carrier family 38 member 5)
- SLC39A5 (solute carrier family 39 member 5)
- SLC43A1 (solute carrier family 43 member 1)
- SLC4A4 (solute carrier family 4 member 4)
- SPINK1 (serine peptidase inhibitor Kazal type 1)
- SYCN (syncollin)
- TC2N (tandem C2 domains, nuclear)
- TECPR1 (tectonin beta-propeller repeat containing 1)
- TMED6 (transmembrane p24 trafficking protein 6)
- TPST2 (tyrosylprotein sulfotransferase 2)
- TRPV6 (transient receptor potential cation channel subfamily V member 6)
- UNC5CL (unc-5 family C-terminal like)
- XBP1 (X-box binding protein 1)
- ZNF98 (zinc finger protein 98)

Gene set: Pancreas Male 20-29
